ciliary neurotrophic factor receptor binding
Xenopus laevis, Gene Ontology annotations

Binding to a ciliary neurotrophic factor receptor.

Identifier: GO:0005127
Parent terms: is a cytokine receptor binding
Aspect: molecular function
Evidence codes: IEA electronic annotation

Genes annotated directly (1):
- clcf1.L (cardiotrophin- ike cytokine factor 1 L homeolog): enables, IEA
